microRNA set: GO0008053 mitochondrial fusion
Species: Homo sapiens
Database: miEAA, miRWalk GO mature

microRNAs (31):
hsa-let-7d-5p hsa-miR-1-3p hsa-miR-122-5p hsa-miR-124-3p hsa-miR-125a-5p hsa-miR-125b-5p hsa-miR-1260b hsa-miR-148b-3p hsa-miR-16-5p hsa-miR-192-5p hsa-miR-193b-3p hsa-miR-196a-5p hsa-miR-215-5p hsa-miR-22-5p hsa-miR-221-3p hsa-miR-296-3p hsa-miR-296-5p hsa-miR-30a-5p hsa-miR-320a-3p hsa-miR-34a-5p hsa-miR-3619-5p hsa-miR-365a-3p hsa-miR-375-3p hsa-miR-423-3p hsa-miR-484
hsa-miR-504-5p hsa-miR-744-5p hsa-miR-92a-3p hsa-miR-93-5p hsa-miR-98-5p hsa-miR-99b-5p
